# meiotic spindle organization

Organism: Schizosaccharomyces pombe
Source: Gene Ontology annotations
Aspect: biological process
Evidence codes: IBA biological aspect of ancestor

A process that is carried out at the cellular level which results in the assembly, arrangement of constituent parts, or disassembly of the microtubule spindle during a meiotic cell cycle.

Genes annotated directly (1):
- gtb1 (gamma-tubulin): involved in, IBA

Further genes annotated to more specific terms (8):
plo1, spo6, cdc31, cut7, spo4, ase1, klp2, pkl1

Identifier: GO:0000212
Synonyms: meiotic spindle organisation; spindle organization during meiosis
Parent terms: is a spindle organization; is a meiotic cell cycle process
Child terms with annotated genes: meiotic spindle elongation (1); meiotic spindle assembly (6); meiotic spindle pole body organization (2)
